Disease: rhizomelic chondrodysplasia punctata type 1
Species: Homo sapiens
Database: GenCC gene-disease validity submissions
Identifier: MONDO:0008972

Genes (1):
- PEX7 (peroxisomal biogenesis factor 7): definitive (autosomal recessive, Ambry Genetics); strong (autosomal recessive, Labcorp Genetics (formerly Invitae)) PMID:7541833 PMID:12325024; definitive (autosomal recessive, Myriad Women's Health); definitive (autosomal recessive, G2P); 1 more
